# PC(18:2(9Z,12Z)/20:0)

Organism: Homo sapiens
Source: Harmonizome dataset HMDB Metabolites of Enzymes
Set type: metabolite
Association: protein-metabolite associations by manual literature curation
Measurement: association by literature curation

Genes (77):
ABCB4 APOA5 ARFGAP1 ATP10A ATP10B ATP10D ATP11A ATP11B ATP11C ATP8A1 ATP8A2 ATP8B1 ATP8B2 ATP8B3 ATP8B4 ATP9A BDH1 CEPT1 CHKA CHPT1 CLC LCAT LPCAT1 LPCAT2 LPCAT3
LRAT LYPLA1 LYPLA2 MOGAT2 PCTP PCYT1A PCYT1B PEBP1 PEBP4 PEMT PITPNA PITPNB PITPNM1 PITPNM2 PITPNM3 PLA2G10 PLA2G12A PLA2G12B PLA2G15 PLA2G1B PLA2G2A PLA2G2C PLA2G2D PLA2G2E PLA2G2F
PLA2G3 PLA2G4A PLA2G4B PLA2G4C PLA2G4D PLA2G4E PLA2G4F PLA2G5 PLA2G6 PLB1 PLCD3 PLD1 PLD2 PLD3 PLD4 PLD6 PLSCR1 PLSCR2 PLSCR3 PLSCR4 PLSCR5 PLTP PNPLA6 PTDSS1 SCGB1A1
SGMS1 SGMS2

Link: http://www.hmdb.ca/metabolites/HMDB08143
